Organism: Homo sapiens
Source: miEAA, miRTarBase mature

microRNAs (39):
- hsa-miR-106a-5p
- hsa-miR-106b-5p
- hsa-miR-1277-5p
- hsa-miR-140-3p
- hsa-miR-17-5p
- hsa-miR-190a-3p
- hsa-miR-20a-5p
- hsa-miR-20b-5p
- hsa-miR-223-5p
- hsa-miR-296-5p
- hsa-miR-297
- hsa-miR-3924
- hsa-miR-4313
- hsa-miR-4642
- hsa-miR-4728-3p
- hsa-miR-4731-3p
- hsa-miR-4769-3p
- hsa-miR-4789-5p
- hsa-miR-4801
- hsa-miR-497-3p
- hsa-miR-5011-5p
- hsa-miR-511-3p
- hsa-miR-519a-3p
- hsa-miR-519b-3p
- hsa-miR-519c-3p
- hsa-miR-519d-3p
- hsa-miR-520g-3p
- hsa-miR-520h
- hsa-miR-526b-3p
- hsa-miR-5590-5p
- hsa-miR-567
- hsa-miR-577
- hsa-miR-6083
- hsa-miR-6724-5p
- hsa-miR-6773-5p
- hsa-miR-6817-5p
- hsa-miR-6867-5p
- hsa-miR-6882-3p
- hsa-miR-93-5p

microRNA set: TMEM133
